Organism: Rattus norvegicus
Source: Rat Genome Database disease ontology annotations
Evidence codes: ISO sequence orthology

Genes annotated directly (1):
- Lfng (LFNG O-fucosylpeptide 3-beta-N-acetylglucosaminyltransferase): ISO from OMIM; ISO from ClinVar PMID:16199547

Disease: spondylocostal dysostosis 3
A spondylocostal dysostosis that has material basis in homozygous or compound heterozygous mutation in the LFNG gene on chromosome 7p22.3.
Identifier: DOID:0112361
Synonyms: SCDO3; spondylocostal dysostosis 3, autosomal recessive
Parent terms: is a Spondylocostal Dysostosis, Autosomal Recessive
